# regulation of neurotransmitter receptor localization to postsynaptic specialization membrane

Organism: Mus musculus
Source: Gene Ontology annotations
Aspect: biological process
Evidence codes: EXP inferred from experiment; IBA biological aspect of ancestor; IDA direct assay; IEA electronic annotation; IEP expression pattern; IMP mutant phenotype; ISO sequence orthology

Any process that modulates the frequency, rate or extent of neurotransmitter receptor localization to postsynaptic specialization membrane.

Genes annotated directly (19):
- Ghsr (growth hormone secretagogue receptor): involved in, ISO; IEA
- Gabarap (gamma-aminobutyric acid receptor associated protein): involved in, EXP (occurs in GABA-ergic synapse; occurs in cerebral cortex) PMID:33436612; IDA (occurs in GABA-ergic synapse; occurs in cerebral cortex) PMID:33436612; IMP (occurs in GABA-ergic synapse; occurs in cerebral cortex) PMID:33436612
- Map2k1 (mitogen-activated protein kinase kinase 1): involved in, ISO; IEA
- Dag1 (dystroglycan 1): involved in, IDA (occurs in GABA-ergic synapse; occurs in hippocampal formation) PMID:27707967; IMP (occurs in GABA-ergic synapse; occurs in hippocampal formation) PMID:27707967
- Neto2 (neuropilin (NRP) and tolloid (TLL)-like 2): involved in, IBA; ISO; IEA
- Tmem108 (transmembrane protein 108): involved in, IDA (occurs in glutamatergic synapse; occurs in hippocampal formation) PMID:28096412; IMP (occurs in glutamatergic synapse; occurs in hippocampal formation) PMID:28096412
- Rap1a (Rap1a member of RAS oncogene family): involved in, IEA; ISO
- Nbea (neurobeachin): involved in, IDA (occurs in glutamatergic synapse; occurs in hippocampal formation) PMID:29847800; IMP (occurs in glutamatergic synapse; occurs in hippocampal formation) PMID:29847800
- Traf6 (TNF receptor-associated factor 6): involved in, IDA (occurs in glutamatergic synapse; occurs in hippocampal formation) PMID:28973854; IEP (occurs in glutamatergic synapse; occurs in hippocampal formation) PMID:28973854; IMP (occurs in glutamatergic synapse; occurs in hippocampal formation) PMID:28973854
- Adam10 (a disintegrin and metallopeptidase domain 10): involved in, EXP (occurs in glutamatergic synapse; occurs in hippocampal formation) PMID:21123580; IDA (occurs in glutamatergic synapse; occurs in hippocampal formation) PMID:21123580
- Gpc6 (glypican 6): involved in, IBA; ISO
- Kif2c (kinesin family member 2C): involved in, IDA (occurs in glutamatergic synapse; occurs in hippocampal formation) PMID:35138249; IMP (occurs in glutamatergic synapse; occurs in hippocampal formation) PMID:35138249
- Hras (Hras proto-oncogene, GTPase): involved in, IEA; ISO
- Cacna2d2 (calcium channel, voltage-dependent, alpha 2/delta subunit 2): involved in, IDA (occurs in GABA-ergic synapse; occurs in striatum) PMID:30683685; IMP (occurs in GABA-ergic synapse; occurs in striatum) PMID:30683685
- Vps26b (VPS26 retromer complex component B): involved in, IDA (occurs in glutamatergic synapse; occurs in hippocampal formation) PMID:34965419; IMP (occurs in glutamatergic synapse; occurs in hippocampal formation) PMID:34965419
- Gpc4 (glypican 4): involved in, IBA; ISO; IEA
- Neto1 (neuropilin (NRP) and tolloid (TLL)-like 1): involved in, IBA
- Ogt (O-linked N-acetylglucosamine (GlcNAc) transferase (UDP-N-acetylglucosamine:polypeptide-N-acetylglucosaminyl transferase)): involved in, IDA (occurs in glutamatergic synapse; occurs in cerebral cortex) PMID:28143929; IDA (occurs in glutamatergic synapse; occurs in hippocampal formation) PMID:28143929; IEP (occurs in glutamatergic synapse; occurs in cerebral cortex) PMID:28143929; IEP (occurs in glutamatergic synapse; occurs in hippocampal formation) PMID:28143929; 2 more
- Tnik (TRAF2 and NCK interacting kinase): involved in, IDA (occurs in glutamatergic synapse; occurs in hippocampal formation) PMID:23035106; IMP (occurs in glutamatergic synapse; occurs in hippocampal formation) PMID:23035106

Genes annotated directly: involved in, ISO (10):
- Magi2 (membrane associated guanylate kinase, WW and PDZ domain containing 2)
- Iqsec2 (IQ motif and Sec7 domain 2)
- Exoc4 (exocyst complex component 4)
- Prkcz (protein kinase C, zeta)
- Epb41l3 (erythrocyte membrane protein band 4.1 like 3)
- Rapgef4 (Rap guanine nucleotide exchange factor (GEF) 4)
- Kalrn (kalirin, RhoGEF kinase)
- Olfm1 (olfactomedin 1)
- Camk2a (calcium/calmodulin-dependent protein kinase II alpha)
- Gsk3b (glycogen synthase kinase 3 beta)

Identifier: GO:0098696
Parent terms: is a regulation of biological quality; is a regulation of protein localization to synapse; is a regulation of receptor localization to synapse; is a regulation of protein localization to cell periphery; is a regulation of protein localization to membrane
Regulates: regulates neurotransmitter receptor localization to postsynaptic specialization membrane
